attention-deficit hyperactivity disorder
Homo sapiens, Enrichr library OMIM Expanded

Set type: genes associated with a disease
Resource: http://www.omim.org/downloads

Genes (86):
- HNF1A (HNF1 homeobox A)
- GNAS (GNAS complex locus)
- ADHD4 (Attention deficit-hyperactivity disorder, susceptibility to, 4)
- SMAD1 (SMAD family member 1)
- DRD1 (dopamine receptor D1)
- VIPR1 (vasoactive intestinal peptide receptor 1)
- TFAP2A (transcription factor AP-2 alpha)
- ADHD5 (Attention deficit-hyperactivity disorder, susceptibility to, 5)
- THRA (thyroid hormone receptor alpha)
- CAV3 (caveolin 3)
- PTPRU (protein tyrosine phosphatase receptor type U)
- CSNK2A1 (casein kinase 2 alpha 1)
- AIP (AHR interacting HSP90 co-chaperone)
- AXIN2 (axin 2)
- CCND1 (cyclin D1)
- CTNNB1 (catenin beta 1)
- TSHB (thyroid stimulating hormone subunit beta)
- CSNK2A2 (casein kinase 2 alpha 2)
- ADCY2 (adenylate cyclase 2)
- CTBP1 (C-terminal binding protein 1)
- EP300 (EP300 lysine acetyltransferase)
- ADRB2 (adrenoceptor beta 2)
- GNAI2 (G protein subunit alpha i2)
- ADHD3 (Attention deficit-hyperactivity disorder, susceptibility to, 3)
- PTPRK (protein tyrosine phosphatase receptor type K)
- CGA (glycoprotein hormones, alpha polypeptide)
- HNF4A (hepatocyte nuclear factor 4 alpha)
- CXCR2 (C-X-C motif chemokine receptor 2)
- GIPC1 (GIPC PDZ domain containing family member 1)
- ADCY5 (adenylate cyclase 5)
- PRKACA (protein kinase cAMP-activated catalytic subunit alpha)
- HDAC2 (histone deacetylase 2)
- HSP90AA1 (heat shock protein 90 alpha family class A member 1)
- ADHD6 (Attention deficit-hyperactivity disorder, susceptibility to, 6)
- APC (APC regulator of Wnt signaling pathway)
- HNF1B (HNF1 homeobox B)
- CDX2 (caudal type homeobox 2)
- DRD2 (dopamine receptor D2)
- PTPN13 (protein tyrosine phosphatase non-receptor type 13)
- LHCGR (luteinizing hormone/choriogonadotropin receptor)
- NCOR2 (nuclear receptor corepressor 2)
- PTK2 (protein tyrosine kinase 2)
- GTF2B (general transcription factor IIB)
- ADHD2 (Attention deficit-hyperactivity disorder, susceptibility to, 2)
- RGS18 (regulator of G protein signaling 18)
- PTGIR (prostaglandin I2 receptor)
- AKAP13 (A-kinase anchoring protein 13)
- LHB (luteinizing hormone subunit beta)
- POU2F1 (POU class 2 homeobox 1)
- CRHR1 (corticotropin releasing hormone receptor 1)
- PPARA (peroxisome proliferator activated receptor alpha)
- ARHGEF4 (Rho guanine nucleotide exchange factor 4)
- OPRD1 (opioid receptor delta 1)
- SLC6A3 (solute carrier family 6 member 3)
- TSHR (thyroid stimulating hormone receptor)
- CDK1 (cyclin dependent kinase 1)
- PIK3R1 (phosphoinositide-3-kinase regulatory subunit 1)
- NR2F1 (nuclear receptor subfamily 2 group F member 1)
- ADORA2A (adenosine A2a receptor)
- MEN1 (menin 1)
- BUB1 (BUB1 mitotic checkpoint serine/threonine kinase)
- NFKB1 (nuclear factor kappa B subunit 1)
- CREBBP (CREB binding lysine acetyltransferase)
- ARNT (aryl hydrocarbon receptor nuclear translocator)
- FOS (Fos proto-oncogene, AP-1 transcription factor subunit)
- CREB1 (cAMP responsive element binding protein 1)
- ADCY1 (adenylate cyclase 1)
- HMGA2 (high mobility group AT-hook 2)
- JAK1 (Janus kinase 1)
- PLAG1 (PLAG1 zinc finger)
- JAK2 (Janus kinase 2)
- AHR (aryl hydrocarbon receptor)
- PPP2CA (protein phosphatase 2 catalytic subunit alpha)
- CEBPA (CCAAT enhancer binding protein alpha)
- EGFR (epidermal growth factor receptor)
- RELA (RELA proto-oncogene, NF-kB subunit)
- DRD4 (dopamine receptor D4)
- GNAQ (G protein subunit alpha q)
- STAT3 (signal transducer and activator of transcription 3)
- CAV1 (caveolin 1)
- DRD5 (dopamine receptor D5)
- IGF1R (insulin like growth factor 1 receptor)
- FUS (FUS DNA/RNA binding protein)
- KPNA2 (karyopherin subunit alpha 2)
- IQGAP1 (IQ motif containing GTPase activating protein 1)
- NHERF1 (NHERF family PDZ scaffold protein 1)
